ANKFY1
Homo sapiens, miEAA, miRTarBase mature

microRNAs (96):
- hsa-miR-1-3p
- hsa-miR-101-3p
- hsa-miR-103a-3p
- hsa-miR-106b-5p
- hsa-miR-107
- hsa-miR-1197
- hsa-miR-1224-3p
- hsa-miR-1224-5p
- hsa-miR-1273h-5p
- hsa-miR-128-3p
- hsa-miR-1293
- hsa-miR-130b-3p
- hsa-miR-1321
- hsa-miR-150-5p
- hsa-miR-155-5p
- hsa-miR-17-5p
- hsa-miR-186-3p
- hsa-miR-193a-3p
- hsa-miR-193b-3p
- hsa-miR-204-5p
- hsa-miR-20a-5p
- hsa-miR-20b-5p
- hsa-miR-211-5p
- hsa-miR-2114-5p
- hsa-miR-2116-3p
- hsa-miR-218-5p
- hsa-miR-30b-3p
- hsa-miR-30c-1-3p
- hsa-miR-30c-2-3p
- hsa-miR-3122
- hsa-miR-3162-5p
- hsa-miR-323a-5p
- hsa-miR-34c-3p
- hsa-miR-3649
- hsa-miR-3689a-3p
- hsa-miR-3689b-3p
- hsa-miR-3689c
- hsa-miR-3691-3p
- hsa-miR-374a-5p
- hsa-miR-374b-5p
- hsa-miR-383-3p
- hsa-miR-3913-5p
- hsa-miR-4286
- hsa-miR-4300
- hsa-miR-4483
- hsa-miR-4486
- hsa-miR-450a-1-3p
- hsa-miR-4649-5p
- hsa-miR-4651
- hsa-miR-4710
- hsa-miR-4713-5p
- hsa-miR-4739
- hsa-miR-4751
- hsa-miR-4756-5p
- hsa-miR-4761-5p
- hsa-miR-4793-3p
- hsa-miR-5004-5p
- hsa-miR-508-5p
- hsa-miR-519d-3p
- hsa-miR-532-3p
- hsa-miR-541-3p
- hsa-miR-5591-5p
- hsa-miR-576-5p
- hsa-miR-608
- hsa-miR-6090
- hsa-miR-633
- hsa-miR-6512-3p
- hsa-miR-6513-5p
- hsa-miR-654-5p
- hsa-miR-661
- hsa-miR-6720-5p
- hsa-miR-6726-5p
- hsa-miR-6729-5p
- hsa-miR-6760-5p
- hsa-miR-6779-5p
- hsa-miR-6780a-5p
- hsa-miR-6788-5p
- hsa-miR-6801-5p
- hsa-miR-6814-5p
- hsa-miR-6815-5p
- hsa-miR-6827-5p
- hsa-miR-6832-3p
- hsa-miR-6849-3p
- hsa-miR-6865-5p
- hsa-miR-7112-3p
- hsa-miR-760
- hsa-miR-766-3p
- hsa-miR-7703
- hsa-miR-7855-5p
- hsa-miR-7977
- hsa-miR-877-3p
- hsa-miR-887-5p
- hsa-miR-9-5p
- hsa-miR-920
- hsa-miR-93-5p
- hsa-miR-939-3p
